negative regulation of aldosterone biosynthetic process (GO:0032348)
Mus musculus, miEAA, GO Annotations indirect mature

microRNAs (12):
- mmu-miR-501-5p
- mmu-miR-27a-3p
- mmu-miR-362-5p
- mmu-miR-541-5p
- mmu-miR-129-5p
- mmu-miR-378b
- mmu-miR-687
- mmu-miR-20a-5p
- mmu-miR-324-3p
- mmu-miR-9-5p
- mmu-miR-223-3p
- mmu-miR-1897-5p
